Organism: Homo sapiens
Source: Harmonizome dataset Pathway Commons Protein-Protein Interactions
Set type: interacting protein
Association: protein-protein associations from low-throughput or high-throughput protein-protein interaction data
Measurement: association by data aggregation

Genes (195):
ADAR ALDOA ALYREF ARF6 ATP5F1B BASP1 C19orf53 C1QBP CALM1 CALR CAPRIN1 CCT5 CFL1 CIAO2B CIRBP CKB CSDE1 CWF19L1 DAZAP1 DCXR DDX1 DDX5 DECR1 DECR2 DHRS2
DHX30 DHX9 DUS3L EEF1A1 EEF1A1P5 EEF1A2 EEF2 EHHADH EIF5A EIF5A2 EIF5AL1 EMG1 ENO1 ERI1 FBL FLNB FUS G3BP1 G3BP2 GAPDH H1-1 H1-6 HDLBP HNRNPA0 HNRNPA1
HNRNPA2B1 HNRNPA3 HNRNPAB HNRNPC HNRNPD HNRNPDL HNRNPH1 HNRNPH2 HNRNPK HNRNPL HNRNPLL HNRNPR HNRNPU HSCB HSD17B8 HSDL2 HSP90AA1 HSP90AB1 HSPA8 HSPD1 IGF2BP1 IGF2BP2 IGF2BP3 ILF2 ILF3
IRS4 KHDRBS1 LDHB LRPPRC LYZ MARCKS MARK2 MATR3 MCC MDH2 MIF MYH10 MYH14 MYH9 MYL6 MYO1C NONO NPM1 NUCLEOLIN NXF1 PABPC1 PABPC4 PABPN1 PAICS PCBP1
PCBP2 PECR PFKL PFN1 PGAM1 PGAM2 PGAM4 PGK1 PIK3CA PIK3R2 POLDIP3 POLRMT PPIA PPP1CA PPP1CB PPP1CC PRDX6 PRKDC PTBP1 PTBP2 PTMA PTRH2 QKI RBM3 RBM39
RBM42 RBMX RNMT RNPS1 RPA1 RPL17 RPL23 RPL23A RPL24 RPL27A RPL28 RPL31 RPL35 RPL38 RPL8 RPS10 RPS11 RPS13 RPS15A RPS18 RPS23 RPS24 RPS26 RPS3 RPS4X
RPS4Y1 RPS6 RPS7 RPS9 RPSA RTCA RTCB RTRAF RUVBL1 RUVBL2 SAP18 SF1 SFPQ SLIRP SND1 SNRPF SPEN SRP14 SRP9 SRSF3 SRSF7 SSB SSBP1 STRAP SYNCRIP
TNIK TPI1 TRA2A TRA2B TSLIG2 TSLIG3A TSLIG3B TUBA4A TUBB UBC USP10 XRCC5 XRCC6 XRN2 YBX1 YWHAB YWHAE YWHAQ YWHAZ ZC3HAV1

Gene list: PCBP3
poly(rC) binding protein 3. This gene encodes a member of the KH-domain protein subfamily. Proteins of this subfamily, also referred to as alpha-CPs, bind to RNA with a specificity for C-rich pyrimidine regions. Alpha-CPs play important roles in post-transcriptional activities and have different cellular distributions. This gene's protein is found in the cytoplasm, yet it lacks the nuclear localization signals found in other subfamily members. Alternative splicing results in multiple transcript variants encoding distinct isoforms. [provided by RefSeq, Jul 2008] (NCBI Entrez Gene Database, 54039)
Link: http://www.ncbi.nlm.nih.gov/gene/54039
